spermatogenic failure 50
Homo sapiens, GenCC gene-disease validity submissions

Identifier: MONDO:0030869

Genes (1):
- XRCC2 (X-ray repair cross complementing 2): limited (unknown, Labcorp Genetics (formerly Invitae)) PMID:30042186
